otitis media
Homo sapiens, DISEASES (Jensen lab), experiments channel; confidence from 1 to 5

A otitis which involves inflammation of the middle ear.

Identifier: DOID:10754
Synonyms: A2ML1-RELATED CONDITION; COME/ROM; Middle Ear Inflammation; OMS
Parent terms: is a middle ear disease; is a Otitis

Genes annotated directly: confidence 1, TIGA (10):
BLVRB, C19orf47, CDCA7, HIPK4, NUBPL, PLD3, PRX, SERTAD1, SERTAD3, SPTBN4
